Organism: Canis lupus familiaris
Source: Gene Ontology annotations
Aspect: biological process
Evidence codes: IEA electronic annotation

Genes annotated directly (1):
- HSD11B1 (hydroxysteroid 11-beta dehydrogenase 1): involved in, IEA

GO term: glucocorticoid catabolic process
The chemical reactions and pathways resulting in the breakdown of glucocorticoids, hormonal C21 corticosteroids synthesized from cholesterol.
Identifier: GO:0006713
Synonyms: glucocorticoid breakdown; glucocorticoid catabolism; glucocorticoid degradation
Parent terms: is a steroid catabolic process; is a glucocorticoid metabolic process
